Gene list: prostatitis
Species: Homo sapiens
Database: Enrichr library DisGeNET
Set type: genes associated with a disease
Resource: https://www.disgenet.org

Genes (33):
- AIRE (autoimmune regulator)
- CXCL6 (C-X-C motif chemokine ligand 6)
- KLK3 (kallikrein related peptidase 3)
- HIF1A (hypoxia inducible factor 1 subunit alpha)
- IL10 (interleukin 10)
- HTRA2 (HtrA serine peptidase 2)
- IL17A (interleukin 17A)
- TGFB1 (transforming growth factor beta 1)
- CXCL1 (C-X-C motif chemokine ligand 1)
- IL15 (interleukin 15)
- MMP26 (matrix metallopeptidase 26)
- SMAD4 (SMAD family member 4)
- NQO1 (NAD(P)H quinone dehydrogenase 1)
- RUNX2 (RUNX family transcription factor 2)
- GPER1 (G protein-coupled estrogen receptor 1)
- HGD (homogentisate 1,2-dioxygenase)
- AR (androgen receptor)
- VEGFA (vascular endothelial growth factor A)
- DNMT3B (DNA methyltransferase 3 beta)
- NANOS2 (nanos C2HC-type zinc finger 2)
- CXCL8 (C-X-C motif chemokine ligand 8)
- ACP3 (acid phosphatase 3)
- HLA-DRB1 (major histocompatibility complex, class II, DR beta 1)
- DNMT3A (DNA methyltransferase 3 alpha)
- IL6 (interleukin 6)
- PCA3 (prostate cancer associated 3)
- NPHS1 (NPHS1 adhesion molecule, nephrin)
- BTK (Bruton tyrosine kinase)
- TBCA (tubulin folding cofactor A)
- CCL11 (C-C motif chemokine ligand 11)
- NOS2 (nitric oxide synthase 2)
- PTGS2 (prostaglandin-endoperoxide synthase 2)
- SERPINF1 (serpin family F member 1)
